Transcription factor: ZNF503 (zinc finger protein 503)
Species: Homo sapiens
Database: ChEA3 tissue library, all tissues
Content: genes co-expressed with the factor in samples of this tissue

Co-expressed genes (300):
FOXC1 ZNF703 HOXD13 HMX1 HOXA5 IRF2BP1 HOXA11 MNX1 TBX1 H2AX SF3A2 CDKN2A FBRSL1 ZNF777 CDT1 CSNK1E FOXD1 AC018865.5 ENTREP3 MEPCE TOB2 HES4 H1-10 ICE2P2 ZNF768
MAZ PPP1R10 AC009299.5 NKX2-5 CHERP FBXL19 NRARP UBE2S TLX3 ZNF282 FRMPD2B NT5DC2 UBE2M HOXC4 KHSRP ZNF598 AC009065.1 UTS2R SCARF2 AC074367.1 FOXF2 AMOT SETD1A HOXD11 FAHD2P1
SAMD11 BCOR GAL HEY1 CBX4 IRS4 ZNF580 RAC3 ADRA2C BRD2 NR2F2 AC009336.19 RPL36 CDC42EP1 SCAF1 ZNF205 HOXB6 RNF40 DLX2 HASPIN CTB-50L17.10 ZNF628 ISL2 MTA1 FAM53C
CHCHD10 GJD3 ARC ZSCAN23 LINC02693 DVL1 SESN2 RP13-685P2.8 ALYREF GEMIN4 ZNF358 WIZ TCOF1 ATP6V0C TAOK2 CHCHD3 CDC25A RPS15 ALKAL1 ZNF865 HOXC11 HOXD9 SLC2A4RG PRR12 TMUB1
FNDC10 HOXB9 FBRS F8A2 COMTD1 ADAT3 HOXA4 TMEM250 GAS1 HOXC13 CLEC16A EEF2 ADAMTS8 ADAMTS1 SENP3 RBM15B CTU1 LRP3 ZMYND19 NPAS1 HOXB8 SPINDOC HMGN2P4 PRR14 REXO1
PTBP1 FZD9 HCFC1 H4C3 RP11-603B24.2 HNRNPUL1 MIF MBD3 NKX2-4 NR2F6 DUS1L BASP1P1 NBEAL1 CNOT3 SHISA8 MEX3D HOXA6 TUSC1 ZNF787 SF3A1 MSX1 CILP2 TMEM132C AC026369.1 HOXA3
MARCKSL1 RP6-24A23.6 MARK4 RPS2 RNF126 LRFN1 EN2 RAVER1 TBC1D10B NLGN2 CTDNEP1 FOXB1 BCORL1 CDK16 NALF2 RPL41 PRRC2A CHST14 KIF7 PTMS U2AF2 MTND5P1 SOX18 MXD4 RHOB
POM121C RPL31 FOXD3 AL589743.1 EXOC5P1 CBX2 LMX1A NR2F1 KDELR1 TRIM11 RP11-864I4.1 SLC25A10 STRN4 SOX12 ZDHHC8 SRM POM121 RP11-478C6.6 RPS2P5 PCGF2 ERF SMARCA4 FOXA2 AKT1S1 ATXN2L
SRCAP POLRMT CAMSAP3 HOXA13 RPLP1 RTN4RL2 FGD1 MSX2 CBX8 NKD2 RBM42 CCDC106 PIK3R2 RPL29 RPL37A PPP1R14B MYPOP INO80E UBALD1 NOC2LP2 CBARP HSPA1B HOXA9 ZNF629 CENPB
RAI1 JAG2 MLLT1 MTATP8P2 RPS28 LMNB2 SHB SYDE1 BARX1 INPP5E MDK B4GALT2 PKMYT1 PPDPF EPOP FAM171A2 IRAK1 KLHL15 MTCO3P12 ATAD3A C2orf72 CIZ1 SKI FZD8 KIAA2013
AC005943.2 POLR2A PRCC PIM3 SP9 MIDN MRPL4 HOXD4 TICRR TWNK RPLP2 SNAPC4 RHBDL2 FAM50A PHF13 CYP51A1P3 POU4F1 RPL36A CARM1 LRRC45 ATF4 ADCK2 UBQLN4 MCM2 PRMT2IP
GRIA3 ICMT INO80B RPL9 SRF SLC25A5P7 NKX2-8 EPHB2 SIN3B FAAP20 ATP5MF-PTCD1 SH3GL1 FOXK2 NXPE1 DHFR URB2 KLF16 HOXA10 PTPN23 AC009413.2 TAF5L SFPQ DDX54 PITX1 C1orf35
